# molybdopterin-synthase sulfurtransferase activity

Organism: Arabidopsis thaliana
Source: Gene Ontology annotations
Aspect: molecular function
Evidence codes: IEA electronic annotation

Catalysis of the reaction: [Molybdopterin-synthase sulfur-carrier protein]-Gly-Gly-AMP + [cysteine desulfurase]-S-sulfanyl-L-cysteine = AMP [molybdopterin-synthase sulfur-carrier protein]-Gly-NH-CH(2)-C(O)SH + cysteine desulfurase.

Genes annotated directly (1):
- CNX5 (co-factor for nitrate, reductase and xanthine dehydrogenase 5): enables, IEA

Identifier: GO:0061604
Parent terms: is a sulfurtransferase activity
